# Mesoderm, Blood

Organism: Mus musculus
Source: singleCellBase
Tissue: Blood

Markers, PMID 29311656 (3):
Tbx6, Pdgfra, Brachyury

Papers: Defining murine organogenesis at single-cell resolution reveals a role for the leukotriene pathway in regulating blood progenitor formation
